ZNF609 (Homo sapiens): relations recorded in curated interaction databases

ZNF609 interacts with ABTB2 (BioGRID) [PMID 33961781]; ALG13 (BioGRID) [PMID 29395067]; API5 (BioGRID) [PMID 27684187]; AQP3 (BioGRID) [PMID 33961781]; AR (IntAct/BioGRID) [PMID 33640491, 35785414]; ARID3C (BioGRID) [PMID 33961781]; ATL3 (IntAct/BioGRID) [PMID 26496610]; ATN1 (DIP/BioGRID) [PMID 24981860, 25519132]; ATXN1 (IntAct/BioGRID/HPRD) [PMID 16713569]; AUTS2 (IntAct/DIP/BioGRID) [PMID 25519132]; BAG2 (BioGRID) [PMID 33961781]; BCOR (BioGRID) [PMID 33722704]; BMI1 (IntAct) [PMID 34316702]; BTRC (BioGRID) [PMID 36199071]; CCP110 (IntAct) [PMID 35709258]; CDIN1 (BioGRID) [PMID 33961781]; CSNK2A1 (DIP) [PMID 25519132]; CSNK2A2 (DIP) [PMID 25519132]; CSNK2B (DIP) [PMID 25519132]; CUL3 (BioGRID) [PMID 35563538]; CYLD (BioGRID) [PMID 27591049]; DCAF7 (DIP) [PMID 25519132]; DTX2 (BioGRID) [PMID 35198878]; DYNLL1 (IntAct/BioGRID) [PMID 20360068, 26496610, 33961781, 35271311]; DYNLL2 (BioGRID) [PMID 33961781, 35271311].
ZNF609 interacts with EN1 (IntAct/BioGRID) [PMID 35140242]; EP300 (DIP) [PMID 25519132]; ERG (IntAct/BioGRID) [PMID 35140242]; ESR2 (BioGRID) [PMID 29509190]; ETV4 (IntAct/BioGRID) [PMID 35140242]; EXOC5 (IntAct/BioGRID) [PMID 27173435]; EYA2 (IntAct/BioGRID) [PMID 27880917]; FBRS (DIP) [PMID 25519132]; FEV (IntAct/BioGRID) [PMID 35140242]; FLCN (IntAct/BioGRID) [PMID 28514442, 33961781]; FNDC8 (BioGRID) [PMID 33961781]; FOXI1 (IntAct/BioGRID) [PMID 35140242]; FOXL1 (IntAct/BioGRID) [PMID 35140242]; FOXQ1 (IntAct/BioGRID) [PMID 35140242]; GATA1 (IntAct/BioGRID) [PMID 35140242]; GATA2 (IntAct/BioGRID) [PMID 35140242]; GATA3 (IntAct/BioGRID) [PMID 35140242]; GCM1 (IntAct/BioGRID) [PMID 35140242]; GOLGA2 (IntAct/BioGRID) [PMID 29568061, 34079125]; H4C1 (BioGRID) [PMID 30804502]; H4C11 (BioGRID) [PMID 30804502]; H4C12 (BioGRID) [PMID 30804502]; H4C13 (BioGRID) [PMID 30804502]; H4C14 (BioGRID) [PMID 30804502]; H4C15 (BioGRID) [PMID 30804502].
ZNF609 interacts with H4C16 (BioGRID) [PMID 30804502]; H4C2 (BioGRID) [PMID 30804502]; H4C3 (BioGRID) [PMID 30804502]; H4C4 (BioGRID) [PMID 30804502]; H4C5 (BioGRID) [PMID 30804502]; H4C6 (BioGRID) [PMID 30804502]; H4C8 (BioGRID) [PMID 30804502]; H4C9 (BioGRID) [PMID 30804502]; HDAC1 (IntAct/BioGRID) [PMID 23752268, 26496610, 35271311]; HDAC2 (BioGRID) [PMID 35271311]; HNF1B (IntAct/BioGRID) [PMID 35140242]; HNF4A (IntAct/BioGRID) [PMID 35140242]; HNRNPH1 (BioGRID) [PMID 26760575]; HNRNPL (BioGRID) [PMID 28611215]; INTS14 (IntAct/BioGRID) [PMID 26496610]; IRF4 (IntAct/BioGRID) [PMID 35140242]; IRF8 (IntAct/BioGRID) [PMID 35140242]; ISX (IntAct/BioGRID) [PMID 35140242]; KANSL1 (BioGRID) [PMID 24981860]; KANSL2 (BioGRID) [PMID 24981860]; KANSL3 (BioGRID) [PMID 24981860]; KLF15 (IntAct/BioGRID) [PMID 35140242]; KLF3 (IntAct/BioGRID) [PMID 35140242]; KLF5 (IntAct/BioGRID) [PMID 35140242]; KLF8 (IntAct/BioGRID) [PMID 35140242].
ZNF609 interacts with LHX2 (IntAct/BioGRID) [PMID 35140242]; LHX3 (IntAct/BioGRID) [PMID 35140242]; LHX4 (IntAct/BioGRID) [PMID 35140242]; LHX8 (IntAct/BioGRID) [PMID 35140242]; LOXL4 (BioGRID) [PMID 33961781]; MAGOH (IntAct/BioGRID) [PMID 26496610]; MCRS1 (BioGRID) [PMID 24981860]; MEN1 (BioGRID) [PMID 24981860]; MLST8 (BioGRID) [PMID 33961781]; MYCN (BioGRID) [PMID 35013218]; MYOD1 (IntAct/BioGRID) [PMID 35140242]; NANOG (BioGRID) [PMID 26687479]; NFIA (IntAct/BioGRID) [PMID 35140242]; NFIB (IntAct/BioGRID) [PMID 35140242]; NFIC (IntAct/BioGRID) [PMID 35140242]; NFIX (IntAct/BioGRID) [PMID 35140242]; NSUN5P1 (BioGRID) [PMID 33961781]; NTRK1 (BioGRID) [PMID 25921289]; NUP35 (BioGRID) [PMID 32344865]; NUP43 (BioGRID) [PMID 37689310]; PAX2 (IntAct/BioGRID) [PMID 35140242]; PAX6 (IntAct/BioGRID) [PMID 35140242]; PAX7 (IntAct/BioGRID) [PMID 35140242]; PAX8 (IntAct/BioGRID) [PMID 35140242]; PAX9 (IntAct/BioGRID) [PMID 35140242].
ZNF609 interacts with PCGF1 (BioGRID) [PMID 33961781]; PCGF3 (DIP) [PMID 25519132]; PCGF5 (DIP) [PMID 25519132]; PCGF6 (DIP) [PMID 25519132]; PHF20 (BioGRID) [PMID 24981860]; PHF20L1 (BioGRID) [PMID 24981860]; PHIP (BioGRID) [PMID 31753913]; PIGT (IntAct/BioGRID) [PMID 28514442]; PML (BioGRID) [PMID 34795231]; PRDM1 (IntAct/BioGRID) [PMID 35140242]; PRKCI (IntAct/BioGRID) [PMID 26496610]; RARRES1 (BioGRID) [PMID 33961781]; RBM14 (DIP) [PMID 25519132]; RCCD1 (IntAct/BioGRID) [PMID 28514442]; RERE (DIP/BioGRID) [PMID 24981860, 25519132]; RING1 (DIP) [PMID 25519132]; RNF113A (BioGRID) [PMID 35819319]; RNF2 (DIP) [PMID 25519132]; RNF4 (BioGRID) [PMID 29180619]; RYBP (DIP) [PMID 25519132]; SBSPON (IntAct/BioGRID) [PMID 28514442, 33961781]; SETD1B (BioGRID) [PMID 24981860]; SHARPIN (BioGRID) [PMID 33961781]; SMG7 (BioGRID) [PMID 29395067]; SNRNP40 (BioGRID) [PMID 37689310].
ZNF609 interacts with SOX10 (IntAct/BioGRID) [PMID 35140242]; SOX15 (IntAct/BioGRID) [PMID 35140242]; SOX17 (IntAct/BioGRID) [PMID 35140242]; SOX2 (IntAct/BioGRID) [PMID 23667531, 35140242]; SOX5 (IntAct/BioGRID) [PMID 35140242]; SOX6 (IntAct/BioGRID) [PMID 35140242]; SOX7 (IntAct) [PMID 35016035]; SOX9 (IntAct/BioGRID) [PMID 35140242]; SP100 (BioGRID) [PMID 31753913]; SP7 (IntAct/BioGRID) [PMID 35140242]; STAU1 (BioGRID) [PMID 36232890]; TAF15 (BioGRID) [PMID 29884807]; TBR1 (IntAct/BioGRID) [PMID 35140242]; TBXT (IntAct/BioGRID) [PMID 35140242]; TEAD1 (IntAct/BioGRID) [PMID 35140242]; TERF2IP (BioGRID) [PMID 34079125]; THSD4 (IntAct/BioGRID) [PMID 28514442, 33961781]; TIPARP (BioGRID) [PMID 35439318]; TLE3 (DIP/BioGRID) [PMID 25519132, 37689310]; TLX1 (IntAct/BioGRID) [PMID 35140242]; TLX2 (IntAct/BioGRID) [PMID 35140242]; TLX3 (IntAct/BioGRID) [PMID 35140242]; TP53BP1 (IntAct/BioGRID) [PMID 29656893]; TRIM25 (BioGRID) [PMID 29117863]; TRIM66 (BioGRID) [PMID 31753913].
ZNF609 interacts with USP7 (IntAct/BioGRID) [PMID 26496610]; VIRMA (BioGRID) [PMID 29507755]; VSX1 (IntAct/BioGRID) [PMID 35140242]; WDR5 (DIP) [PMID 25519132]; YAF2 (DIP) [PMID 25519132]; ZNF608 (DIP/BioGRID) [PMID 24981860, 25519132].